Organism: Homo sapiens
Source: Harmonizome dataset GO Biological Process Annotations
Set type: biological process
Association: gene-biological process associations from curated gene annotations
Measurement: association by literature curation

Genes (730):
AAMP, ABI1, ABLIM1, ABLIM3, ACKR3, ACTC1, ACTR2, ACVR1, ACVRL1, ADAM12, ADAM15, ADAM8, ADAMTS1, ADGRA2, ADGRG1, ADM, ADM2, ADRA2B, AGFG1, AGGF1, AHI1, AIMP1, AK7, ALX1, ANG,
ANGPT1, ANGPT2, ANGPT4, ANGPTL4, ANGPTL6, ANK2, ANPEP, ANXA2, APAF1, APOD, APOLD1, ARHGAP22, ARHGAP24, ARHGAP35, ARID1A, ARL13B, ARL6, ATM, ATP5F1B, ATP5IF1, ATP6V0D1, ATP6V1D, ATP8A2, ATP8B1, AXIN1,
B4GALT1, B9D1, B9D2, BBIP1, BBOF1, BBS1, BBS10, BBS2, BBS4, BBS5, BBS7, BBS9, BCAS3, BCL10, BCL2L11, BMP10, BMP4, BMP7, BMPR1A, BMPR2, C1GALT1, C2CD3, CACNA1H, CACNA1S, CALB1,
CALCRL, CAPN2, CAPN3, CASP3, CASP8, CASP9, CAV1, CAV3, CC2D2A, CCBE1, CCDC28B, CCL2, CCN1, CCN2, CCNB1IP1, CCNG1, CCNO, CD109, CD34, CD9, CDC42, CDH1, CDH13, CDK5, CDK5R1,
CDK5R2, CDON, CEACAM1, CECR2, CELSR1, CELSR2, CELSR3, CEP126, CEP162, CEP164, CEP20, CEP250, CEP290, CEP41, CEP83, CEP89, CFAP263, CFAP46, CFAP74, CFLAR, CHRD, CIB1, CILK1, CITED2, CLEC1B,
CLIC4, CNTNAP1, COBL, COL15A1, COL18A1, COL1A1, COL2A1, COL4A2, COL8A1, COL8A2, COQ7, CPLANE2, CRB2, CSPG4, CSRP3, CTNNB1, CX3CL1, CXCL17, CXCL8, CXCR3, CYP1B1, DAB2IP, DCSTAMP, DEAF1, DICER1,
DKK1, DLC1, DLL3, DLL4, DLX5, DLX6, DNAAF1, DNAAF11, DNAAF3, DNAI2, DUSP1, DUSP2, DUSP4, DUSP5, DVL2, DYNC2H1, DYNC2LI1, DYRK1B, DZIP1, DZIP1L, E2F4, E2F7, E2F8, ECM1, ECSCR,
ECSIT, EDA, EDAR, EFNA1, EGF, EGFL7, EGLN1, EGR2, EIF2AK3, ELK3, ENAH, ENPEP, EOMES, EP300, EPAS1, EPB41L3, EPGN, EPHA1, EPHA2, EPHB1, EPHB2, EPHB3, EPHB4, ERAP1, ERCC1,
ERCC2, EREG, ERVFRD-1, ERVW-1, ESM1, ETS1, EXT2, FABP9, FAM161A, FAP, FBF1, FBN2, FGF1, FGF10, FGF18, FGF3, FGF6, FGF8, FGF9, FGFR1, FGFR2, FHL2, FHOD3, FIG4, FJX1,
FKBP1A, FLNA, FLT1, FLT4, FN1, FNBP1L, FOXA1, FOXA2, FOXB1, FOXC1, FOXC2, FOXF1, FOXJ1, FOXN4, FRS2, FUZ, FZD3, FZD5, FZD6, FZD8, GATA1, GATA3, GATA4, GATA6, GDF2,
GDF3, GDF7, GDNF, GJA5, GLI2, GLI3, GLMN, GNAS, GNPAT, GPC1, GPI, GPX1, GRB2, GREM1, GRHL2, GRHL3, GSK3B, HAND1, HAND2, HDAC1, HDAC2, HECTD1, HES7, HESX1, HEY1,
HEY2, HHEX, HIF1A, HIPK1, HIPK2, HMOX1, HNF1B, HOXA1, HOXA3, HOXA7, HOXB1, HOXB13, HOXB3, HPSE, HRG, HS6ST1, HSPG2, HTATIP2, HTT, HYDIN, ID1, IFT122, IFT140, IFT172, IFT20,
IFT25, IFT38, IFT46, IFT52, IFT54, IFT56, IFT57, IFT70A, IFT70B, IFT74, IFT80, IFT81, IFT88, IHH, IL18, ILK, INTU, IPMK, IQCB1, ITGA5, ITGAV, ITGB1BP1, ITGB3, JAG1, JAM3,
JHY, JMJD6, JUN, KAT2A, KCNH1, KDM6A, KDR, KIAA0586, KIF16B, KIF20B, KIF24, KIF27, KIF3A, KLF5, KLHL41, KNL1, KRIT1, LAMA5, LEF1, LFNG, LHX1, LHX2, LIAS, LMO4, LMOD1,
LMOD2, LMOD3, LOXL2, LRP6, LRP8, MACF1, MAP3K7, MAPK14, MBOAT7, MCAM, MCIDAS, MED1, MED12, MEF2A, MEF2C, MEGF11, MEIS1, MEOX2, MESP1, MFAP2, MFGE8, MFN2, MIB1, MKKS, MKS1,
MMP14, MMP19, MMP2, MMRN2, MPIG6B, MSGN1, MSX2, MTMR2, MYF5, MYF6, MYH10, MYH11, MYH6, MYH9, MYL2, MYLK3, MYMK, MYOF, MYOZ1, NAA15, NBEAL2, NCKAP1, NCMAP, NECTIN2, NEK1,
NEO1, NEURL1, NF2, NFASC, NKX2-1, NKX2-5, NKX3-1, NKX3-2, NME5, NODAL, NOG, NOS1, NOS3, NOTCH1, NOTCH3, NOX1, NOX5, NPHS1, NR2E1, NR4A3, NRCAM, NRG3, NRP1, NRP2, NTF4,
NUCLEOLIN, NUS1, OBSL1, OCRL, OFD1, OLFM1, ONECUT1, ONECUT2, OPA1, OTULIN, OTX2, OVOL2, PAFAH1B1, PALB2, PALS1, PARVA, PAX1, PAX2, PAX3, PAX6, PAX8, PCDH8, PCM1, PCNT, PDCD10,
PDCD6, PDCL3, PDE3B, PDGFA, PDGFRA, PDGFRB, PFN1, PGF, PHACTR4, PHOX2A, PIK3CA, PIK3CG, PIK3R6, PIKFYVE, PITX2, PKHD1, PKNOX1, PLA2G3, PLCD1, PLCD3, PLXDC1, PLXNA2, PLXNB2, PLXND1, PMP22,
PNPLA6, POC1B, PODXL, POFUT1, POFUT2, POU2F1, PPARGC1B, PRCP, PRICKLE1, PRKACA, PRKACB, PRKAR1A, PRKCA, PRKD1, PRKD2, PRKDC, PRKX, PROK1, PROK2, PROM1, PROX1, PSEN1, PSEN2, PTCH1, PTEN,
PTF1A, PTGS2, PTHLH, PTK2, PTK2B, PTK7, PTPN11, PTPN6, PTPRB, PTPRM, RAB17, RAB1A, RAB23, RAB8A, RAB8B, RAMP1, RAMP2, RAPGEF3, RARA, RARG, RASIP1, RBP4, RBPJ, RDH10, RDH13,
RELN, RET, RFX3, RFX4, RHOB, RIPPLY2, ROBO4, ROCK2, ROR2, RORA, RP1, RPGR, RPGRIP1L, RS1, RSPH1, RSPH4A, RSPH9, RTN4, S100A7, S1PR1, SALL1, SALL4, SAT1, SBNO2, SCG2,
SCLT1, SCRIB, SCX, SDCCAG8, SEC23IP, SEC24B, SEMA3C, SEMA3E, SEMA4A, SEMA4C, SEPTIN2, SERPINE1, SETD2, SFRP1, SFRP2, SH2D2A, SH3PXD2A, SHB, SHC1, SHH, SHROOM3, SIRT1, SIX1, SIX4, SKI,
SKIL, SLC12A6, SLC40A1, SMAD2, SMAD3, SMAD4, SMARCA4, SMARCD3, SNAI1, SNX10, SOX11, SOX17, SOX18, SOX2, SOX4, SOX7, SOX8, SOX9, SPACA1, SPAG16, SPEF2, SPEM1, SRF, SRPK2, SRPX2,
SSBP3, SSX2IP, STAB2, STIL, STK3, STK36, STK4, STRA6, SUFU, SYK, TAL1, TANC1, TBC1D20, TBPL1, TBX1, TBX18, TBX2, TBX20, TBX3, TBX4, TBX5, TBX6, TBXT, TCAP, TCF15,
TCF21, TCTN1, TCTN2, TEAD2, TEK, TENM4, TFAP2A, TFAP2B, TGFA, TGFB2, TGFBI, TGFBR1, TGFBR2, TGFBR3, TGIF1, TGM2, THBS1, THBS3, THSD7A, THY1, TIE1, TJP1, TLR2, TLX1, TLX2,
TMEM100, TMEM107, TMEM138, TMEM17, TMEM216, TMEM231, TMEM237, TMEM67, TMF1, TMOD1, TMOD2, TMOD3, TMOD4, TMPRSS6, TNFAIP2, TNFRSF12A, TNRC6C, TOPORS, TP53, TP63, TPGS1, TRAF6, TRIM71, TSC1, TSC2,
TSPAN12, TTBK2, TTC8, TTLL1, TTLL3, TTLL5, TTN, TULP3, TWIST1, TWSG1, TXNDC8, TYMP, UBE2B, UBP1, UGT8, VANGL2, VASH1, VASP, VAV2, VAV3, VEGFA, VEGFB, VEGFC, VEGFD, VEZF1,
VPS33A, WARS1, WASF2, WDPCP, WDR19, WDR35, WDR74, WLS, WNT1, WNT10B, WNT16, WNT3, WNT4, WNT5A, WNT6, WNT7A, WNT9B, WT1, XBP1, XRCC2, ZC3H12A, ZEB2, ZFPM1, ZIC2, ZIC5,
ZMYND10, ZNF385A, ZP3, ZPBP, ZPBP2

Gene list: anatomical structure formation involved in morphogenesis
The developmental process pertaining to the initial formation of an anatomical structure from unspecified parts. This process begins with the specific processes that contribute to the appearance of the discrete structure and ends when the structural rudiment is recognizable. An anatomical structure is any biological entity that occupies space and is distinguished from its surroundings. Anatomical structures can be macroscopic such as a carpel, or microscopic such as an acrosome. (Gene Ontology, GO_0048646)
Link: http://amigo.geneontology.org/amigo/term/GO:0048646
